Organism: Homo sapiens
Source: Probes & Drugs

Targets (4):
- DRD1 (dopamine receptor D1): biochemical pActivity 9.77
- HTR2A (5-hydroxytryptamine receptor 2A): biochemical pActivity 8.35
- DRD2 (dopamine receptor D2): biochemical pActivity 6.03
- ADCY2 (adenylate cyclase 2): biochemical pActivity 8.66

Compound: NNC-756
